# Craniosynostosis-facial dysmorphism-Chiari-1 malformation-developmental and language delay syndrome

Organism: Homo sapiens
Source: Orphanet rare diseases and associated genes

A rare syndromic craniosynostosis characterized by developmental delay, poor gross and/or fine motor control, speech and language delay, learning difficulties and/or behavioral problems (including hyperactivity and poor concentration), facial dysmorphism and Chiari-1 malformation (not always present). Most of the patients present with postnatal-onset, progressive multisutural synostosis, including sagittal and uni/bi-lambdoid sutures (predominated patterns), coronal synostosis or pansynostosis. Permanent visual impairment due to raised intracranial pressure was reported in some patients. Facial dysmorphism including prominent forehead, orbital hypertelorism, mild exorbitism and malar hypoplasia, medial epicanthic folds and short up-turned nose is commonly observed. Hydrocephalus, macrocephaly, low set ears, dysplactic auricles, long philtrum, vertical displacement of the nose and high arched palate are also reported in some patients. Additional clinical findings may include hearing impairment and mild shortening of the digits.

Associated genes (1):
- ERF (ETS2 repressor factor): disease-causing germline mutation(s), PMID:36209295

Identifier: ORPHA:647681
Parent terms: is a Syndromic craniosynostosis
